Organism: Mus musculus
Source: Alliance of Genome Resources curated wild-type expression (part 1 of 2)
Aspect: anatomical structure
Further genes annotated only to more specific terms: 3506

Genes expressed here (1191):
- Naa25: (TS28, western) PMID:22101279
- Igf2 (insulin-like growth factor 2): (TS22, RNA in situ) PMID:14681479; (TS27, RT-PCR) PMID:11923202; 1 more
- Cdk2: (TS22, RNA in situ) PMID:14681479
- Tnfrsf23 (tumor necrosis factor receptor superfamily, member 23): (TS28, RT-PCR) PMID:12102730; (TS28, northern) PMID:12102730
- Kremen1 (kringle containing transmembrane protein 1): (TS22, RNA in situ) PMID:14681479
- Flcn: (TS28, RT-PCR) PMID:19850877
- Art5: (TS22, RNA in situ) PMID:14681479
- Pot1a (protection of telomeres 1A): (TS28, RT-PCR) PMID:16839877
- Ostn (osteocrin): (TS28, RT-PCR) PMID:14523025
- Faf1: (TS28, northern) PMID:18303090
- Gapdh: (TS22, RNA in situ) PMID:14681479
- C1ql1: (TS28, RT-PCR) PMID:20525073
- Ccnd2: (TS22, RNA in situ) PMID:14681479
- Ampd1 (adenosine monophosphate deaminase 1): (TS22, RNA in situ) PMID:14681479
- Nfia (nuclear factor I/A): (TS22, RNA in situ) PMID:14681479
- Fbxo15: (TS28, northern) PMID:12787504
- Colec10 (collectin sub-family member 10): (TS28, RT-PCR) PMID:12450124
- Pcdh18: (TS28, northern) PMID:11716507
- Rbm4: (TS22, RNA in situ) PMID:14681479
- Sh3bgr: (TS22, RNA in situ) PMID:14681479; (TS28, RT-PCR) PMID:12466854
- Crabp1: (TS22, RNA in situ) PMID:14681479
- E2f4 (E2F transcription factor 4): (TS22, RNA in situ) PMID:14681479
- Aldh1a3: (TS22, RNA in situ) PMID:14681479
- Psmd9: (TS28, RT-PCR) PMID:15939374
- Nr4a1: (TS28, northern) PMID:1491694
- Dkk4 (dickkopf WNT signaling pathway inhibitor 4): (TS22, RNA in situ) PMID:14681479
- Akr1c6: (TS22, RNA in situ) PMID:14681479
- H19: (TS28, RT-PCR) PMID:9770268; (TS27, northern) PMID:11923202
- Alg2: (TS22, RNA in situ) PMID:14681479
- Rbm6 (RNA binding motif protein 6): (TS28, northern) PMID:10353602
- Tnrc6a: (TS22, RNA in situ) PMID:14681479
- Cdh19: (TS22, RNA in situ) PMID:14681479
- Fdps: (TS22, RNA in situ) PMID:14681479
- Bckdha: (TS22, RNA in situ) PMID:14681479
- Trim25: (TS22, RNA in situ) PMID:14681479
- Cd38: (TS22, RNA in situ) PMID:14681479
- Slc14a1: (TS22, RNA in situ) PMID:14681479
- Bace2: (TS28, RT-PCR) PMID:12466854
- Dact1: (TS28, RT-PCR) PMID:24681206
- Acot1: (TS22, RNA in situ) PMID:14681479
- Pik3r2: (TS28, northern) PMID:7542745
- Kif11: (TS22, RNA in situ) PMID:14681479
- Pik3r3: (TS28, northern) PMID:7542745
- Mmp15: (TS22, RNA in situ) PMID:14681479
- Ebf1: (TS22, RNA in situ) PMID:14681479
- Ctnnb1: (TS27, western) PMID:9638336; (TS22, RNA in situ) PMID:14681479
- Slc19a1: (TS22, RNA in situ) PMID:14681479
- Mecp2: (TS28, northern) PMID:15780747
- Uqcr10: (TS22, RNA in situ) PMID:14681479
- Asah2: (TS28, northern) PMID:14557071
- Pde2a: (TS22, RNA in situ) PMID:14681479
- Hmox1: (TS22, RNA in situ) PMID:14681479
- Glrx3: (TS28, northern) PMID:21575136
- Fbxl8: (TS28, RT-PCR) PMID:15537664
- Aco2: (TS22, RNA in situ) PMID:14681479
- Kifc5b: (TS22, RNA in situ) PMID:14681479
- Nckap1: (TS28, RT-PCR) PMID:19015308
- Cox8a: (TS22, RNA in situ) PMID:14681479
- Poglut1: (TS27, western) PMID:21490058; (TS28, western) PMID:21490058
- Srebf1: (TS22, RNA in situ) PMID:14681479
- Tyms: (TS22, RNA in situ) PMID:14681479
- Tbk1: (TS22, RNA in situ) PMID:14681479
- Igdcc3: (TS28, northern) PMID:11486040
- Cpz: (TS22, RNA in situ) PMID:14681479
- Mlph (melanophilin): (TS28, northern) PMID:11504925
- B3gnt5: (TS28, northern) PMID:11384981
- Edc4: (TS28, RT-PCR) PMID:15537664
- Lancl1: (TS22, RNA in situ) PMID:14681479
- Nrk: (TS22, RNA in situ) PMID:14681479
- Tug1: (TS28, northern) PMID:15797018
- Col19a1: (TS28, RT-PCR) PMID:9202028
- Ak1: (TS22, RNA in situ) PMID:14681479
- Mafk: (TS28, RT-PCR) PMID:10409670
- Lhx9: (TS22, RNA in situ) PMID:14681479; (TS22, RNA in situ) PMID:17953485
- Dnmt3b: (TS22, RNA in situ) PMID:14681479
- Acadsb: (TS28, RT-PCR) PMID:15939374
- Gpi1: (TS22, RNA in situ) PMID:14681479
- Nudt16: (TS28, western) PMID:21070968
- Foxj2: (TS22, RNA in situ) PMID:14681479
- Mafg: (TS28, RT-PCR) PMID:10409670
- Kifc1: (TS22, RNA in situ) PMID:14681479
- Anxa11: (TS22, RNA in situ) PMID:14681479
- Tsc22d1: (TS22, RNA in situ) PMID:14681479
- Cth: (TS22, RNA in situ) PMID:14681479
- Hsd17b12: (TS22, RNA in situ) PMID:14681479
- Ybx2: (TS28, northern) PMID:11566752
- Egfl7: (TS28, RT-PCR) PMID:15162510
- Srgap3: (TS22, RNA in situ) PMID:14681479
- Pdk3: (TS22, RNA in situ) PMID:14681479
- Tle3: (TS22, RNA in situ) PMID:14681479
- Stk26: (TS22, RNA in situ) PMID:14681479
- Ndst3 (N-deacetylase/N-sulfotransferase (heparan glucosaminyl) 3): (TS28, RT-PCR) PMID:11087757
- Syt13 (synaptotagmin XIII): (TS22, RNA in situ) PMID:14681479
- Ccndbp1: (TS28, northern) PMID:9186056
- Chodl: (TS28, RT-PCR) PMID:12466854; (TS22, RNA in situ) PMID:14681479
- Sdha: (TS22, RNA in situ) PMID:14681479
- Gnb1 (guanine nucleotide binding protein (G protein), beta 1): (TS27, RT-PCR) PMID:20186915
- Notch1: (TS28, RT-PCR) PMID:8440332; (TS28, northern) PMID:1426644
- Dynlt1b: (TS28, northern) PMID:9185665
- Tesk2: (TS22, RNA in situ) PMID:14681479
- Odc1: (TS22, RNA in situ) PMID:14681479
- Sall4: (TS28, RT-PCR) PMID:19476507
- Rufy3: (TS28, RNA in situ) PMID:15226823
- Amd2: (TS22, RNA in situ) PMID:14681479
- Idh3g: (TS22, RNA in situ) PMID:14681479
- Fgf7: (TS22, RNA in situ) PMID:14681479; (TS22, RNA in situ) PMID:16123981
- Ttl: (TS22, RNA in situ) PMID:14681479
- Calm2: (TS22, RNA in situ) PMID:14681479
- Rps6: (TS28, RT-PCR) PMID:15939374
- Lars1: (TS22, RNA in situ) PMID:14681479
- Mcm7: (TS22, RNA in situ) PMID:14681479
- Zfand5: (TS22, RNA in situ) PMID:14681479
- Bysl: (TS28, RT-PCR) PMID:17242206
- Sox2ot: (TS28, RT-PCR) PMID:19767420
- Celf4: (TS28, northern) PMID:12438720; (TS27, western) PMID:11158314; 1 more
- Neurl1b: (TS28, northern) PMID:17003037
- Timp2: (TS28, RT-PCR) PMID:16985004
- Mcm5: (TS22, RNA in situ) PMID:14681479
- Tppp3: (TS28, RT-PCR) PMID:15537664
- Tspan3: (TS28, northern) PMID:12051830
- Gnb3: (TS27, RT-PCR) PMID:20186915
- Ryk: (TS22, RNA in situ) PMID:14681479; (TS28, northern) PMID:8346215
- Zfp276: (TS28, RT-PCR) PMID:10936049; (TS28, northern) PMID:10936049
- Sox5: (TS22, RNA in situ) PMID:14681479
- Ndufb3: (TS22, RNA in situ) PMID:14681479
- Rara (retinoic acid receptor, alpha): (TS22, RNA in situ) PMID:14681479; (TS28, northern) PMID:2544807
- Raver1: (TS28, northern) PMID:16051233
- Sirt6: (TS28, western) PMID:15795229
- Slc25a37: (TS28, northern) PMID:16511496
- Dcn: (TS22, RNA in situ) PMID:14681479
- Camk2g: (TS22, RNA in situ) PMID:14681479
- Hagh: (TS22, RNA in situ) PMID:14681479
- Gdf3: (TS28, northern) PMID:12787504
- Cd248: (TS28, RT-PCR) PMID:11489895
- Elovl5: (TS22, RNA in situ) PMID:14681479
- Acss2: (TS28, northern) PMID:12049778
- Crk: (TS28, western) PMID:7478571
- S100a1: (TS28, western) PMID:24239551
- Uqcrq: (TS22, RNA in situ) PMID:14681479
- App: (TS22, RNA in situ) PMID:14681479; (TS28, RT-PCR) PMID:21062284
- Ndst4: (TS28, RT-PCR) PMID:11087757
- Tcf7l2: (TS22, RNA in situ) PMID:14681479; (TS22, RNA in situ) PMID:17953485
- Ndufb2: (TS22, RNA in situ) PMID:14681479
- Def8: (TS28, northern) PMID:10460589
- Atad3a: (TS28, western) PMID:24239551
- Mdh2: (TS22, RNA in situ) PMID:14681479
- Sf3a2: (TS28, RT-PCR) PMID:11602354
- Rwdd2b: (TS28, RT-PCR) PMID:12466854
- Farsa: (TS22, RNA in situ) PMID:14681479
- Bhlhe40: (TS28, northern) PMID:17502421
- Cox6a2: (TS22, RNA in situ) PMID:14681479
- Eras: (TS28, northern) PMID:12787504
- Runx1t1: (TS22, RNA in situ) PMID:14681479
- Slc7a6os: (TS28, RT-PCR) PMID:15537664
- Pfkm: (TS22, RNA in situ) PMID:14681479
- Acad9: (TS22, RNA in situ) PMID:14681479
- Snap47: (TS28, northern) PMID:16621800
- Fgf6: (TS22, RNA in situ) PMID:14681479
- Man1a2 (mannosidase, alpha, class 1A, member 2): (TS28, northern) PMID:17121831; (TS22, RNA in situ) PMID:14681479
- Me3: (TS22, RNA in situ) PMID:14681479
- Adcy3: (TS22, RNA in situ) PMID:14681479
- Dhfr: (TS22, RNA in situ) PMID:14681479
- Lcat: (TS28, RT-PCR) PMID:15939374
- Gprc5a: (TS28, northern) PMID:15677768
- Dop1b: (TS28, RT-PCR) PMID:12466854
- Col18a1: (TS22, RNA in situ) PMID:14681479
- Chd2 (chromodomain helicase DNA binding protein 2): (TS22, RNA in situ) PMID:14681479
- Eno3: (TS22, RNA in situ) PMID:14681479
- Impa1: (TS22, RNA in situ) PMID:14681479
- Papola: (TS22, RNA in situ) PMID:14681479
- Snap91: (TS28, western) PMID:25552701
- Gusb: (TS22, RNA in situ) PMID:14681479
- Mttp: (TS28, RNase protection) PMID:10553000
- Pax7: (TS22, RNA in situ) PMID:17953485; (TS22, RNA in situ) PMID:14681479
- Inpp4b: (TS22, RNA in situ) PMID:14681479
- Plpp3 (phospholipid phosphatase 3): (TS22, RNA in situ) PMID:14681479
- Bcat1 (branched chain aminotransferase 1, cytosolic): (TS22, RNA in situ) PMID:14681479
- Fras1: (TS28, RT-PCR) PMID:17462874
- Carm1: (TS28, northern) PMID:10381882
- Pou5f1: (TS28, RT-PCR) PMID:12787504; (TS28, northern) PMID:12787504
- Gpd2: (TS22, RNA in situ) PMID:14681479
- Rab5c: (TS28, northern) PMID:8486736
- Dph1 (diphthamide biosynthesis 1): (TS28, northern) PMID:11527402
- Myod1: (TS22, RNA in situ) PMID:14681479
- Supt16: (TS22, RNA in situ) PMID:14681479
- Txndc12: (TS22, RNA in situ) PMID:14681479
- Abcf2: (TS22, RNA in situ) PMID:14681479
- Coxfa4: (TS22, RNA in situ) PMID:14681479
- Rassf10: (TS28, RT-PCR) PMID:32047266
- Hnrnpdl: (TS22, RNA in situ) PMID:14681479
- Pnliprp1: (TS22, RNA in situ) PMID:14681479
- St3gal1 (ST3 beta-galactoside alpha-2,3-sialyltransferase 1): (TS22, RNA in situ) PMID:14681479
- Xpo1: (TS22, RNA in situ) PMID:14681479
- Prmt2: (TS22, RNA in situ) PMID:14681479
- Eva1c (eva-1 homolog C): (TS22, RNA in situ) PMID:14681479; (TS28, RT-PCR) PMID:12466854
- Fbxo11: (TS23, immunohistochemistry) PMID:17035249; (TS28, immunohistochemistry) PMID:17035249; 2 more
- Ca3: (TS22, RNA in situ) PMID:14681479
- Tbr1: (TS22, RNA in situ) PMID:14681479
- Vim: (TS22, RNA in situ) PMID:14681479
- Ripor1 (RHO family interacting cell polarization regulator 1): (TS28, RT-PCR) PMID:15537664
- Gpx8: (TS22, RNA in situ) PMID:14681479
- Naa50: (TS22, RNA in situ) PMID:14681479
- Emp3: (TS28, northern) PMID:9204931
- Tesmin: (TS28, RT-PCR) PMID:14648882
- Aldoa: (TS22, RNA in situ) PMID:14681479; (TS22, RNA in situ) PMID:17626619
- Pnrc1: (TS22, RNA in situ) PMID:14681479
- Ocrl (OCRL, inositol polyphosphate-5-phosphatase): (TS28, western) PMID:9593760
- Cux1: (TS22, RNA in situ) PMID:14681479
- Adcy9: (TS22, RNA in situ) PMID:14681479
- Bcl2a1d: (TS22, RNA in situ) PMID:14681479
- Lix1: (TS22, RNA in situ) PMID:14681479
- Cox6c: (TS22, RNA in situ) PMID:14681479
- Akr1a1: (TS28, northern) PMID:10842086; (TS22, RNA in situ) PMID:14681479
- Clock: (TS22, RNA in situ) PMID:14681479
- Dnajc16: (TS22, RNA in situ) PMID:14681479
- Atp6v0a1: (TS22, RNA in situ) PMID:14681479
- Hey2: (TS28, northern) PMID:10860664
- Smpx: (TS22, RNA in situ) PMID:14681479
- Ddx5: (TS22, RNA in situ) PMID:14681479
- Dgat2: (TS22, RNA in situ) PMID:14681479
- Sema3a: (TS22, RNA in situ) PMID:14681479
- Nfkbie: (TS26, western) PMID:10195896
- B4galt6: (TS22, RNA in situ) PMID:14681479
- Gmpr (guanosine monophosphate reductase): (TS22, RNA in situ) PMID:14681479
- Il11ra1 (interleukin 11 receptor subunit alpha 1): (TS28, RT-PCR) PMID:9073505
- Dnmt1 (DNA methyltransferase 1): (TS22, RNA in situ) PMID:14681479
- Ttpa: (TS28, RT-PCR) PMID:15939374; (TS28, RNase protection) PMID:10553000
- Fzd4: (TS22, RNA in situ) PMID:14681479
- Zfp462 (zinc finger protein 462): (TS28, RT-PCR) PMID:17353115
- Atp5pd: (TS22, RNA in situ) PMID:14681479
- Polr3h: (TS22, RNA in situ) PMID:14681479
- Acad8: (TS22, RNA in situ) PMID:14681479
- Abracl: (TS22, RNA in situ) PMID:14681479
- Dcp2: (TS28, western) PMID:21070968
- Trhr: (TS22, RNA in situ) PMID:14681479
- Aff1: (TS28, northern) PMID:9880680
- Tmem208: (TS28, RT-PCR) PMID:15537664
- Flt3: (TS28, northern) PMID:1648448
- Epas1: (TS23, RNA in situ) PMID:9178256
- Pik3r1: (TS28, northern) PMID:7542745
- Nbea: (TS28, RT-PCR) PMID:15071111
- Wnt6: (TS22, RNA in situ) PMID:14681479
- Gars1: (TS22, RNA in situ) PMID:14681479
- Epha3: (TS22, RNA in situ) PMID:14681479
- Gch1: (TS22, RNA in situ) PMID:14681479
- Id4: (TS28, northern) PMID:9838043
- Aadac: (TS22, RNA in situ) PMID:14681479
- Atp13a5: (TS22, RNA in situ) PMID:14681479
- Plod1: (TS22, RNA in situ) PMID:14681479
- Numbl: (TS28, northern) PMID:9169836
- Sod3: (TS22, RNA in situ) PMID:14681479
- Kcnip3: (TS28, RT-PCR) PMID:16112838
- Uty: (TS28, RT-PCR) PMID:12023983
- Traf4: (TS22, RNA in situ) PMID:14681479
- Nckap1l: (TS28, RT-PCR) PMID:19015308
- Extl3: (TS22, RNA in situ) PMID:14681479
- Nid2: (TS28, immunohistochemistry) PMID:12243745
- Ldhb: (TS22, RNA in situ) PMID:14681479
- Nid1: (TS28, immunohistochemistry) PMID:12243745
- Zfhx3 (zinc finger homeobox 3): (TS28, RT-PCR) PMID:10873665
- Nnt: (TS22, RNA in situ) PMID:14681479
- Bcs1l: (TS27, immunohistochemistry) PMID:17049929
- Siah1a: (TS28, northern) PMID:8404535
- Mras: (TS28, western) PMID:16980617
- Cpd (carboxypeptidase D): (TS22, RNA in situ) PMID:14681479
- Eno1: (TS22, RNA in situ) PMID:14681479
- Bub1b: (TS22, RNA in situ) PMID:14681479
- Kdm1b (lysine (K)-specific demethylase 1B): (TS22, RNA in situ) PMID:14681479
- H2bc4: (TS22, RNA in situ) PMID:14681479
- Myh4 (myosin, heavy polypeptide 4, skeletal muscle): (TS28, RT-PCR) PMID:12547197
- Gtsf1l: (TS28, RT-PCR) PMID:17919994
- Pde6d: (TS22, RNA in situ) PMID:14681479
- Kif4: (TS22, RNA in situ) PMID:14681479
- Etv6: (TS22, RNA in situ) PMID:14681479
- Egfl8: (TS28, RT-PCR) PMID:15162510
- Cdk4: (TS22, RNA in situ) PMID:14681479
- Glb1: (TS22, RNA in situ) PMID:14681479
- Nme2: (TS22, RNA in situ) PMID:14681479
- Ca11: (TS22, RNA in situ) PMID:14681479
- Serpinb6a: (TS28, RT-PCR) PMID:7608171
- Crkl: (TS28, western) PMID:7478571
- Banp: (TS28, northern) PMID:10940556
- Top2a: (TS22, RNA in situ) PMID:14681479
- Cs: (TS22, RNA in situ) PMID:14681479
- Cep295nl: (TS28, RT-PCR) PMID:16985004
- Gnai2: (TS22, RNA in situ) PMID:14681479
- Slc25a3: (TS22, RNA in situ) PMID:14681479
- Pafah1b2: (TS22, RNA in situ) PMID:14681479
- Bcl2a1a: (TS22, RNA in situ) PMID:14681479
- Tead1: (TS28, northern) PMID:9169843
- Urb1: (TS28, RT-PCR) PMID:12466854
- Amd1: (TS22, RNA in situ) PMID:14681479
- Pole3: (TS22, RNA in situ) PMID:14681479
- Lta4h: (TS22, RNA in situ) PMID:14681479
- Naip5: (TS28, RT-PCR) PMID:11030753
- Mthfd1: (TS22, RNA in situ) PMID:14681479
- Tubb5: (TS28, northern) PMID:3839797
- Smc4: (TS22, RNA in situ) PMID:14681479
- Rpn2: (TS22, RNA in situ) PMID:14681479
- Slc39a1: (TS22, RNA in situ) PMID:14681479
- Erh: (TS22, RNA in situ) PMID:14681479
- Prdx1: (TS22, RNA in situ) PMID:14681479
- Khdc3: (TS28, northern) PMID:12787504
- Naa20: (TS28, western) PMID:22101279
- Gpx1: (TS22, RNA in situ) PMID:14681479
- Mdk: (TS22, RNA in situ) PMID:14681479
- Acaca: (TS22, RNA in situ) PMID:14681479
- Nrip1: (TS22, RNA in situ) PMID:14681479
- Adamtsl4: (TS28, RT-PCR) PMID:12706885
- Gpx4: (TS28, RT-PCR) PMID:18593884
- Atp2b3: (TS22, RNA in situ) PMID:14681479
- Smn1: (TS28, RT-PCR) PMID:9434164
- Dazap1: (TS22, RNA in situ) PMID:14681479
- Mccc1: (TS22, RNA in situ) PMID:14681479
- Tdrd12: (TS28, northern) PMID:12787504
- Pak1: (TS22, RNA in situ) PMID:14681479
- Atf6b: (TS22, RNA in situ) PMID:14681479
- Rtl6: (TS28, RT-PCR) PMID:15716091
- Adh5: (TS22, RNA in situ) PMID:14681479
- Glis3: (TS28, northern) PMID:14500813
- Cbfb: (TS22, RNA in situ) PMID:14681479
- Ak4: (TS22, RNA in situ) PMID:14681479
- Pgam1: (TS22, RNA in situ) PMID:14681479
- Ca13: (TS22, RNA in situ) PMID:14681479
- Wdr5 (WD repeat domain 5): (TS28, northern) PMID:11551928
- Actr3: (TS28, northern) PMID:18035060; (TS28, western) PMID:18035060
- Uqcrc1: (TS22, RNA in situ) PMID:14681479
- Phaf1: (TS28, RT-PCR) PMID:15537664
- Cars1: (TS22, RNA in situ) PMID:14681479
- Gatm: (TS22, RNA in situ) PMID:14681479
- Pde1c: (TS22, RNA in situ) PMID:14681479; (TS22, RNA in situ) PMID:17953485
- S100a11: (TS28, northern) PMID:10497345
- Rtl5: (TS28, RT-PCR) PMID:15716091
- Plcb3: (TS22, RNA in situ) PMID:14681479
- Entpd6: (TS22, RNA in situ) PMID:14681479
- Kcnq4: (TS28, RT-PCR) PMID:16207888
- Hdac10: (TS28, northern) PMID:11677242
- Fyn (Fyn proto-oncogene, Src family tyrosine kinase): (TS22, RNA in situ) PMID:14681479
- Pkia: (TS22, RNA in situ) PMID:14681479
- Fbxo6: (TS28, northern) PMID:12939278
- Gdi2: (TS22, RNA in situ) PMID:14681479
- Cdkn1c: (TS22, RNA in situ) PMID:14681479
- Copg1: (TS22, RNA in situ) PMID:14681479
- Notch3: (TS22, RNA in situ) PMID:14681479
- Jam2: (TS28, RT-PCR) PMID:12466854; (TS22, RNA in situ) PMID:14681479
- Gabpa: (TS22, RNA in situ) PMID:14681479
- Man2b1: (TS22, RNA in situ) PMID:14681479
- Mgat2: (TS22, RNA in situ) PMID:14681479
- Gas1: (TS22, RNA in situ) PMID:14681479
- Gnptg: (TS28, RT-PCR) PMID:15716021
- Tubb2a: (TS28, northern) PMID:3839797
- Rnaset2b: (TS22, RNA in situ) PMID:14681479
- Ndufs1: (TS22, RNA in situ) PMID:14681479
- Ptpn4: (TS28, RT-PCR) PMID:19107198
- Chrnb2: (TS22, RNA in situ) PMID:14681479
- Idh2: (TS22, RNA in situ) PMID:14681479
- Nutf2: (TS28, RT-PCR) PMID:15537664
- Cat: (TS22, RNA in situ) PMID:14681479
- Pcdha: (TS22, RNA in situ) PMID:14681479
- Nme1: (TS22, RNA in situ) PMID:14681479
- Nfatc3: (TS28, RT-PCR) PMID:15537664
- Pitx3: (TS22, RNA in situ) PMID:14681479
- Cdh13: (TS22, RNA in situ) PMID:17953485; (TS22, RNA in situ) PMID:14681479
- St6gal1: (TS22, RNA in situ) PMID:14681479
- Aspa (aspartoacylase): (TS22, RNA in situ) PMID:14681479
- Pcdhg: (TS22, RNA in situ) PMID:14681479
- Shc2: (TS22, RT-PCR) PMID:21117147; (TS28, RT-PCR) PMID:21117147
- Lpar5: (TS28, northern) PMID:16774927
- Pcsk5: (TS28, RNA in situ) PMID:16354705; (TS28, RT-PCR) PMID:16354705
- Elmo3: (TS28, RT-PCR) PMID:15537664
- Prdx2: (TS22, RNA in situ) PMID:14681479
- Usp16: (TS22, RNA in situ) PMID:14681479; (TS28, RT-PCR) PMID:12466854
- Cbx5: (TS22, RNA in situ) PMID:14681479
- Rrp1: (TS28, RT-PCR) PMID:12466854
- Hmgn1 (high mobility group nucleosomal binding domain 1): (TS28, RT-PCR) PMID:12466854; (TS22, RNA in situ) PMID:14681479
- Tcf12: (TS22, RNA in situ) PMID:14681479
- Zhx3: (TS22, RNA in situ) PMID:14681479
- Agpat3: (TS22, RNA in situ) PMID:14681479
- Ccnl2: (TS22, RNA in situ) PMID:14681479
- Tmem131l: (TS22, RNA in situ) PMID:17953485; (TS22, RNA in situ) PMID:14681479
- Btf3: (TS22, RNA in situ) PMID:14681479
- Septin7: (TS22, RNA in situ) PMID:14681479
- Ap2m1: (TS22, RNA in situ) PMID:14681479
- Cbx1: (TS28, northern); (TS22, RNA in situ) PMID:14681479
- Gss: (TS22, RNA in situ) PMID:14681479
- Hdc: (TS22, RNA in situ) PMID:14681479
- mt-Co1: (TS28, northern) PMID:11585841
- Parva: (TS22, RNA in situ) PMID:14681479
- Map7: (TS28, northern) PMID:9745708; (TS28, western) PMID:9745708
- Tuba1b: (TS28, northern) PMID:3839797
- Celf1: (TS28, western) PMID:11158314; (TS27, western) PMID:11158314; 1 more
- Cnot6: (TS22, RNA in situ) PMID:14681479
- Itsn1: (TS22, RNA in situ) PMID:14681479
- Eno2: (TS22, RNA in situ) PMID:14681479
- Ctnna1: (TS22, RNA in situ) PMID:14681479; (TS27, western) PMID:9638336
- Idh3b: (TS22, RNA in situ) PMID:14681479
- Cdkn2b: (TS28, northern) PMID:10498883
- B3gnt2: (TS28, northern) PMID:11210191
- Ca2: (TS22, RNA in situ) PMID:14681479
- Gart: (TS28, RT-PCR) PMID:12466854; (TS22, RNA in situ) PMID:14681479
- Psmb10: (TS28, RT-PCR) PMID:15537664
- Chrna4: (TS22, RNA in situ) PMID:14681479; (TS22, RNA in situ) PMID:17953485
- Abcd3: (TS22, RNA in situ) PMID:14681479
- Kdm5d: (TS28, RT-PCR) PMID:12023983
- Ptgs1: (TS22, RNA in situ) PMID:14681479
- Mdm2: (TS28, northern) PMID:8895579
- Fgf12: (TS22, RNA in situ) PMID:14681479
- Plcd3: (TS22, RNA in situ) PMID:14681479
- Suclg2: (TS22, RNA in situ) PMID:14681479
- Got2: (TS22, RNA in situ) PMID:14681479
- Dlx2: (TS22, RNA in situ) PMID:14681479
- Cdc73: (TS28, western) PMID:18212049; (TS28, RT-PCR) PMID:18212049
- Ptdss1: (TS22, RNA in situ) PMID:14681479
- Bcat2: (TS22, RNA in situ) PMID:14681479
- Hgd: (TS22, RNA in situ) PMID:14681479
- Angptl4: (TS28, northern) PMID:10866690
- Jup: (TS27, western) PMID:9638336
- Rrbp1: (TS28, northern) PMID:11167022
- Pla2g12a: (TS22, RNA in situ) PMID:14681479
- Lhx4: (TS22, RNA in situ) PMID:14681479
- Rnaset2a: (TS22, RNA in situ) PMID:14681479
- Pnpo: (TS22, RNA in situ) PMID:14681479
- Macroh2a1: (TS22, RNA in situ) PMID:14681479
- Pfkfb3: (TS22, RNA in situ) PMID:14681479
- Slc38a10: (TS22, RNA in situ) PMID:14681479
- Nudc: (TS22, RNA in situ) PMID:14681479
- Msc: (TS28, RNase protection) PMID:9767165
- Cebpb: (TS22, RNA in situ) PMID:14681479
- Kcnma1: (TS28, RT-PCR) PMID:16081418
- Id3: (TS28, northern) PMID:2000388
- Fitm1: (TS28, RT-PCR) PMID:11345588
- Nfix: (TS22, RNA in situ) PMID:14681479
- Tmpo: (TS22, RNA in situ) PMID:14681479
- Txnip (thioredoxin interacting protein): (TS22, RNA in situ) PMID:14681479
- Melk: (TS22, RNA in situ) PMID:14681479
- Slc13a1: (TS22, RNA in situ) PMID:14681479
- Ehmt2: (TS22, RNA in situ) PMID:14681479
- Msto1: (TS22, RNA in situ) PMID:14681479
- Samd9l: (TS28, knock-in reporter) PMID:21412262; (TS28, RT-PCR) PMID:21412262
- C1ql3: (TS28, RT-PCR) PMID:20525073
- Zfp422: (TS28, northern) PMID:12489153
- Aven: (TS28, RT-PCR) PMID:12971998
- Rsl1d1: (TS28, northern) PMID:17158916
- Use1: (TS28, RT-PCR) PMID:16939003
- Gys1: (TS22, RNA in situ) PMID:14681479
- Sbk1: (TS22, RNA in situ) PMID:14681479
- Dlk1: (TS22, RNA in situ) PMID:14681479
- Sdhd: (TS28, RT-PCR) PMID:15939374; (TS22, RNA in situ) PMID:14681479
- Apoe: (TS22, RNA in situ) PMID:14681479
- Cyp2b19: (TS22, RNA in situ) PMID:14681479
- Suv39h1: (TS22, RNA in situ) PMID:14681479
- Nek7 (NIMA (never in mitosis gene a)-related expressed kinase 7): (TS22, RNA in situ) PMID:14681479
- Pdhx: (TS22, RNA in situ) PMID:14681479
- Atp5mc3: (TS22, RNA in situ) PMID:14681479
- Il10rb: (TS22, RNA in situ) PMID:14681479
- Calm3: (TS22, RNA in situ) PMID:14681479
- Slc52a3: (TS28, RT-PCR) PMID:26976849
- Chst15: (TS22, RNA in situ) PMID:14681479
- Tcf20: (TS28, northern) PMID:10849425
- Chmp2b: (TS28, western) PMID:25698751
- Kpna4: (TS22, RNA in situ) PMID:14681479
- Adar: (TS22, RNA in situ) PMID:14681479
- Pstpip1 (proline-serine-threonine phosphatase-interacting protein 1): (TS28, northern) PMID:10460589
- Ncoa2: (TS28, northern) PMID:8643509
- Dars2: (TS22, RNA in situ) PMID:14681479
- Kcnip2: (TS28, RT-PCR) PMID:16112838
- Gnb4: (TS27, RT-PCR) PMID:20186915
- Naip6: (TS28, RT-PCR) PMID:11030753
- Aff4: (TS22, RNA in situ) PMID:14681479
- Sos2: (TS28, northern) PMID:1631150
- Rpl5: (TS28, northern) PMID:12051830
- Cbx3: (TS28, northern)
- Dap3: (TS28, northern) PMID:11017876
- Ccdc89: (TS28, RNase protection) PMID:14648848
- Fat1: (TS28, RT-PCR) PMID:16059920
- Sufu (SUFU negative regulator of hedgehog signaling): (TS28, northern) PMID:10531011
- Acadl: (TS22, RNA in situ) PMID:14681479
- Bmpr1a: (TS22, RNA in situ) PMID:14681479
- Pcnt: (TS28, RT-PCR) PMID:8124707
- Cct8 (chaperonin containing TCP1 subunit 8): (TS28, RT-PCR) PMID:12466854
- Rtl1: (TS28, RT-PCR) PMID:15716091
- Pdk1 (pyruvate dehydrogenase kinase, isoenzyme 1): (TS22, RNA in situ) PMID:14681479
- Cytl1: (TS28, RT-PCR) PMID:17644814
- Mapk1: (TS22, RNA in situ) PMID:14681479
- Frem2: (TS28, RT-PCR) PMID:17462874
- Rbbp7: (TS28, RNase protection) PMID:7503932
- Rrm1 (ribonucleotide reductase M1): (TS22, RNA in situ) PMID:14681479
- Spata6: (TS28, RT-PCR) PMID:12652657
- Hk1: (TS22, RNA in situ) PMID:14681479
- Fzd1: (TS22, RNA in situ) PMID:14681479
- Ptgis: (TS22, RNA in situ) PMID:14681479
- Nmt1: (TS28, northern) PMID:15753093
- Snw1 (SNW domain containing 1): (TS22, RNA in situ) PMID:14681479
- Erg: (TS28, RT-PCR) PMID:12466854; (TS22, RNA in situ) PMID:14681479
- Nkd1: (TS28, northern) PMID:15546883
- Slc22a17: (TS22, RNA in situ) PMID:14681479
- Crat: (TS22, RNA in situ) PMID:14681479
- Arx: (TS22, RNA in situ) PMID:14681479; (TS22, RNA in situ) PMID:17953485
- Csgalnact1: (TS22, RNA in situ) PMID:14681479
- Esd (esterase D/formylglutathione hydrolase): (TS22, RNA in situ) PMID:14681479
- Mars1: (TS22, RNA in situ) PMID:14681479
- Cops2: (TS22, RNA in situ) PMID:14681479
- Rab11fip3: (TS28, RT-PCR) PMID:17089410
- Mvk (mevalonate kinase): (TS22, RNA in situ) PMID:14681479
- Paics: (TS22, RNA in situ) PMID:14681479
- Hspb8: (TS22, RNA in situ) PMID:14681479
- S100a10: (TS22, RNA in situ) PMID:14681479
- Hipk2: (TS22, RNA in situ) PMID:14681479
- Nudt5 (nudix hydrolase 5): (TS22, RNA in situ) PMID:14681479
- Aco1: (TS22, RNA in situ) PMID:14681479
- Tmeff1: (TS22, RNA in situ) PMID:14681479
- Pcdh17: (TS22, RNA in situ) PMID:14681479
- Nfkbib: (TS26, western) PMID:10195896
- Slc12a4 (solute carrier family 12, member 4): (TS28, RT-PCR) PMID:15537664
- Nabp1: (TS28, RT-PCR) PMID:23459151
- Marcksl1 (MARCKS-like 1): (TS22, RNA in situ) PMID:14681479
- Hspb7 (heat shock protein family B (small) member 7): (TS22, RNA in situ) PMID:14681479
- Fasn: (TS22, RNA in situ) PMID:14681479
- Pitx2: (TS22, RNA in situ) PMID:14681479
- Dyrk1a: (TS28, RT-PCR) PMID:12466854; (TS28, western) PMID:9878567
- Gja1: (TS22, RNA in situ) PMID:14681479
- Plekhj1 (pleckstrin homology domain containing J1): (TS28, RT-PCR) PMID:11602354
- Plxna1: (TS27, northern) PMID:8806667
- Ddost: (TS22, RNA in situ) PMID:14681479
- Cdkn1a: (TS22, RNA in situ) PMID:14681479
- Chst2: (TS28, northern) PMID:9712885; (TS22, RNA in situ) PMID:14681479
- Actr10: (TS22, RNA in situ) PMID:14681479
- Ppox: (TS22, RNA in situ) PMID:14681479
- Rpp25: (TS22, RNA in situ) PMID:14681479
- Lrp5: (TS28, northern) PMID:10049586; (TS22, RNA in situ) PMID:14681479
- Cdipt: (TS22, RNA in situ) PMID:14681479
- Csrnp3 (cysteine-serine-rich nuclear protein 3): (TS28, RT-PCR) PMID:17433858
- Mki67: (TS22, RNA in situ) PMID:14681479
- Ugt2b34: (TS22, RNA in situ) PMID:14681479
- Cerk: (TS22, RNA in situ) PMID:14681479
- Gpt2: (TS22, RNA in situ) PMID:14681479
- Kars1: (TS22, RNA in situ) PMID:14681479
- Dpyd: (TS22, RNA in situ) PMID:14681479
- Tcf7l1: (TS22, RNA in situ) PMID:14681479
- Dlst: (TS22, RNA in situ) PMID:14681479
- Tab2: (TS22, RNA in situ) PMID:14681479
- Paox: (TS28, RT-PCR) PMID:12660232
- Prnp: (TS26, immunohistochemistry) PMID:17504807
- Map2k1: (TS22, RNA in situ) PMID:14681479
- Nfkbia: (TS26, western) PMID:10195896
- Acadvl: (TS22, RNA in situ) PMID:14681479
- Ca8: (TS22, RNA in situ) PMID:14681479
- Dpysl4 (dihydropyrimidinase-like 4): (TS22, RNA in situ) PMID:14681479
- Gata1: (TS22, RNA in situ) PMID:14681479
- C1ql4: (TS28, RT-PCR) PMID:20525073
- Bcor: (TS28, RT-PCR) PMID:17344103
- Shc4 (SHC (Src homology 2 domain containing) family, member 4): (TS22, RT-PCR) PMID:21117147; (TS28, RT-PCR) PMID:21117147
- Ntf3: (TS22, RNA in situ) PMID:14681479
- Iars1: (TS22, RNA in situ) PMID:14681479
- Echs1: (TS22, RNA in situ) PMID:14681479
- Pla2g4e: (TS22, RNA in situ) PMID:14681479
- Myom1: (TS22, RNA in situ) PMID:14681479
- Acly (ATP citrate lyase): (TS22, RNA in situ) PMID:14681479
- Nt5dc3: (TS28, western) PMID:15827139
- Vrk3: (TS28, RT-PCR) PMID:12782311
- Mef2c: (TS22, RNA in situ) PMID:14681479
- Cdca7: (TS22, RNA in situ) PMID:14681479
- Pbk: (TS22, RNA in situ) PMID:14681479
- Atp5pb (ATP synthase peripheral stalk-membrane subunit b): (TS22, RNA in situ) PMID:14681479
- Gnmt: (TS28, RT-PCR) PMID:15939374
- Tpi1: (TS22, RNA in situ) PMID:14681479
- Ywhah (tyrosine 3-monooxygenase/tryptophan 5-monooxygenase activation protein, eta polypeptide): (TS22, RNA in situ) PMID:14681479
- Vps26c: (TS28, RT-PCR) PMID:12466854; (TS22, RNA in situ) PMID:14681479
- Sat1: (TS22, RNA in situ) PMID:14681479
- Sdhc: (TS22, RNA in situ) PMID:14681479
- Ppp1r15a: (TS28, northern) PMID:12824288
- Tmem176b: (TS22, RNA in situ) PMID:14681479
- Ets1: (TS22, RNA in situ) PMID:14681479
- Hs6st1: (TS22, RNA in situ) PMID:14681479
- Setmar: (TS22, RNA in situ) PMID:14681479
- Fgd3: (TS28, northern) PMID:10721717
- Ctbp2: (TS28, northern) PMID:10567582
- Grsf1: (TS28, RT-PCR) PMID:18593884
- Ext2: (TS22, RNA in situ) PMID:14681479
- Bckdhb: (TS22, RNA in situ) PMID:14681479
- Srsf2 (serine and arginine-rich splicing factor 2): (TS28, northern) PMID:11101696
- Scd2: (TS22, RNA in situ) PMID:14681479
- Gsx1: (TS22, RNA in situ) PMID:14681479
- Acta1: (TS28, northern) PMID:9887097
- Itga4: (TS22, RNA in situ) PMID:14681479
- Fgd1: (TS28, northern) PMID:10721717
- Gcat: (TS22, RNA in situ) PMID:14681479
- Map2k2 (mitogen-activated protein kinase kinase 2): (TS22, RNA in situ) PMID:14681479
- Fgfr1: (TS28, RNase protection) PMID:1715572; (TS22, RNA in situ) PMID:14681479
- Atp2b1: (TS22, RNA in situ) PMID:14681479
- Cdh5: (TS22, RNA in situ) PMID:14681479

Structure: musculature
Identifier: EMAPA:35577
Parent terms: is a organ system
Child terms with annotated genes: integumental system muscle (25); muscle tissue (1511); eye muscle (177); skeletal musculature (3535); respiratory system muscle (33); abdominal segment muscle (2); craniocervical region muscle (245); thoracic segment muscle (1)
